Organism: Mus musculus
Source: miEAA, GO Annotations indirect mature

microRNAs (2):
- mmu-miR-129-5p
- mmu-miR-694

microRNA set: telomerase holoenzyme complex assembly (GO:1905323)
